varicose veins
Xenopus tropicalis, Alliance of Genome Resources disease annotations

A vein disease that is characterized by swollen, twisted veins visible just under the surface of the skin.

Identifier: DOID:799
Synonyms: varices; varicose disease; varicose vein; varix; venous ectasia; venous varices
Parent terms: is a vein disease
Child terms with annotated genes: pelvic varices (9)
Evidence codes: IEA electronic annotation

Associated genes (38):
- azgp1 (provisional) (alpha-2-glycoprotein 1, zinc-binding (provisional)): implicated via orthology, IEA based on HFE (Hsa)
- dll4 (delta-like 4): marker via orthology, IEA based on DLL4 (Hsa)
- efnb2 (ephrin B2): marker via orthology, IEA based on EFNB2 (Hsa)
- esr1 (estrogen receptor 1): implicated via orthology, IEA based on ESR1 (Hsa)
- esr2 (estrogen receptor 2): implicated via orthology, IEA based on ESR2 (Hsa)
- hey2 (hes related family bHLH transcription factor with YRPW motif 2): marker via orthology, IEA based on HEY2 (Hsa)
- lepr (leptin receptor): marker via orthology, IEA based on LEPR (Hsa)
- LOC100490728 (major histocompatibility complex class I-related gene protein-like): implicated via orthology, IEA based on HFE (Hsa)
- lum (lumican): marker via orthology, IEA based on LUM (Hsa)
- mbl2 (mannose binding lectin 2): marker via orthology, IEA based on MBL2 (Hsa)
- mhc1-uaa (major histocompatibility complex, class I, UA alpha chain): implicated via orthology, IEA based on HFE (Hsa)
- mhc1-uba1.2 (major histocompatibility complex, class 1, UB alpha chain, subfamily 1, member 2): implicated via orthology, IEA based on HFE (Hsa)
- mhc1-uba12 (major histocompatibility complex, class 1, UB alpha chain, subfamily 12): implicated via orthology, IEA based on HFE (Hsa)
- mhc1-uba13 (major histocompatibility complex, class 1, UB alpha chain, subfamily 13, member 1): implicated via orthology, IEA based on HFE (Hsa)
- mhc1-uba13.2 (major histocompatibility complex, class 1, UB alpha chain, subfamily 13, member 2): implicated via orthology, IEA based on HFE (Hsa)
- mhc1-uba13.3 (major histocompatibility complex, class 1, UB alpha chain, subfamily 13, member 3): implicated via orthology, IEA based on HFE (Hsa)
- mhc1-uba13.4 (major histocompatibility complex, class 1, UB alpha chain, subfamily 13, member 4): implicated via orthology, IEA based on HFE (Hsa)
- mhc1-uba14 (major histocompatibility complex, class 1, UB alpha chain, subfamily 14): implicated via orthology, IEA based on HFE (Hsa)
- mhc1-uba15 (major histocompatibility complex, class 1, UB alpha chain, subfamily 15): implicated via orthology, IEA based on HFE (Hsa)
- mhc1-uba16 (major histocompatibility complex, class 1, UB alpha chain, subfamily 16, member 1): implicated via orthology, IEA based on HFE (Hsa)
- mhc1-uba16.2 (major histocompatibility complex, class 1, UB alpha chain, subfamily 16 member 2): implicated via orthology, IEA based on HFE (Hsa)
- mhc1-uba16.3 (major histocompatibility complex, class 1, UB alpha chain, subfamily 16, member 3): implicated via orthology, IEA based on HFE (Hsa)
- mhc1-uba2.2 (major histocompatibility complex, class 1, UB alpha chain, subfamily 2, member 2): implicated via orthology, IEA based on HFE (Hsa)
- mhc1-uba4 (major histocompatibility complex, class 1, UB alpha chain, subfamily 4): implicated via orthology, IEA based on HFE (Hsa)
- mhc1-uba5 (major histocompatibility complex, class 1, UB alpha chain, subfamily 5): implicated via orthology, IEA based on HFE (Hsa)
- mhc1-uba6 (major histocompatibility complex, class 1, UB alpha chain, subfamily 6, member 1): implicated via orthology, IEA based on HFE (Hsa)
- mhc1-uba7.2 (major histocompatibility complex, class 1, UB alpha chain, subfamily 7, member 2): implicated via orthology, IEA based on HFE (Hsa)
- mhc1-uba7.3 (major histocompatibility complex, class 1, UB alpha chain, subfamily 7, member 3): implicated via orthology, IEA based on HFE (Hsa)
- mhc1-uba7.4 (major histocompatibility complex, class 1, UB alpha chain, subfamily 7, member 4): implicated via orthology, IEA based on HFE (Hsa)
- mhc1-uba7.5 (major histocompatibility complex, class 1, UB alpha chain, subfamily 7, member 5): implicated via orthology, IEA based on HFE (Hsa)
- mhc1-uba7.6 (major histocompatibility complex, class 1, UB alpha chain, subfamily 7, member 6): implicated via orthology, IEA based on HFE (Hsa)
- mhc1-uca (major histocompatibility complex, class 1, UC alpha chain): implicated via orthology, IEA based on HFE (Hsa)
- mhc1-uda (major histocompatibility complex, class 1, UD alpha chain): implicated via orthology, IEA based on HFE (Hsa)
- mmp1 (matrix metallopeptidase 1): implicated via orthology, IEA based on MMP1 (Hsa)
- mmp9.2 (matrix metallopeptidase 9 gene 2): implicated via orthology, IEA based on MMP9 (Hsa)
- mr1l (major histocompatibility complex, class I-related like): implicated via orthology, IEA based on HFE (Hsa)
- pecam1 (platelet and endothelial cell adhesion molecule 1): marker via orthology, IEA based on PECAM1 (Hsa)
- vim (vimentin): marker via orthology, IEA based on VIM (Hsa)

Further genes annotated to more specific terms (9):
casp9 fas hif1a hmox1 hsp90aa1 hspd1 il1b LOC105946938 pdcd10
